Organism: Saccharomyces cerevisiae S288C
Source: Alliance of Genome Resources disease annotations
Evidence codes: IEA electronic annotation

Associated genes (1):
- IRR1 (cohesin subunit IRR1): implicated via orthology, IEA based on STAG2 (Hsa)

Disease: Mullegama-Klein-Martinez syndrome
A syndromic X-linked intellectual disability characterized by global developmental delay with impaired intellectual development and poor speech and commonly associated with ear abnormalities, hearing loss, and dysmorphic facial features that has material basis in heterozygous or hemizygous mutation in the STAG2 gene on chromosome Xq25.
Identifier: DOID:0111845
Synonyms: MKMS; NEDXCF; X-linked neurodevelopmental disorder with craniofacial abnormalities
Parent terms: is a syndromic X-linked intellectual disability; is a X-linked recessive disease; is a Craniofacial Abnormalities
